Organism: Homo sapiens
Source: ChEA3, GTEx co-expression library
Content: the 300 genes whose expression follows the factor's most closely across GTEx samples

Co-expressed genes (300):
ZNF559, MPHOSPH8, TTC14, DMTF1, ZRANB2, ZNF471, GFOD3P, ZBED8, ZSCAN26, ARMCX4, ZBTB26, SENP6, CEP290, TMEM8B, ZNF83, TRPC1, TIA1, ZNF135, INTS3, KCTD7, ZNF660, MIR100HG, CD27-AS1, HEMK2, POGZ,
LTBP3, EOLA2-DT, PNISR, NPHP3, ZNF514, MAGED2, TRMT10B, HNRNPH3, STX16, KLF3-AS1, TRIM52, ZBTB4, ADAMTS9-AS2, ZNF665, NFATC4, CPSF6, DCUN1D4, ZNF226, ZNF280D, IFT81, DDX17, ZNF767P, ZNF37BP, ATP8B2, GATAD1,
DUBR, SRSF1, MUS81, BBS1, TSHZ3, JAM3, AKT3, ZFP28, ZNF177, ARHGEF17, CEP120, ARGLU1, SENP7, INTU, AHSA2P, LINC01278, ZNF594, INPP5B, RBM5, SUPT7L, DTX3, U2SURP, SGCE, RNASEH2C, LRCH2,
LRCH3, EPM2AIP1, UCHL3, HECTD2, NR2F2-AS1, ZNF585B, ZMAT1, COL16A1, ZFP90, WSB1, LINC02102, PHC1, PABIR2, ZBED5, WDR19, SPIN1, CHP1, MRGPRF-AS1, GABPB2, PGAM5, NR2F2, CLUH, ATXN2, CCDC66, KRABD4,
ARHGEF25, ZNF248, POLI, ACOX1, NEK9, E2F5, ZSCAN18, ZNF780B, KCNQ1OT1, EBF4, MED22, CREBZF, ZDHHC17, TTC28, FUBP1, NDFIP2, GLT8D2, SH3BGRL, LENG8, CEP44, NUDT19, LZTS2, CARF, TTLL3, TOM1,
PRPF3, RBM6, PSMA3-AS1, SPACA6, UBAC2, RAB34, ZNF790-AS1, ZNF783, POLR3B, TTC28-AS1, ARMCX2, WDR6, MRPL37, ADD1, SLC25A27, TMEM200B, PCNP, PRDM5, SEC22C, PHF19, CPLANE1, NSD3, ZEB1-AS1, CLK1, CLPX,
ISLR, RXRB, LINC02021, MSANTD2, KHDC4, KANSL1L, RAD23B, POFUT2, ZNF638, KLHDC1, BLTP1, TIMP2, CRYZL1, ING4, ZNF599, ZNF528, SMAD9, VPS13C, CGGBP1, LZTR1, PHF2, ZNF496, SMARCC2, TMSB15B, ZNF580,
ZNF793, SLC49A4, ANKS3, ZNF214, KMT2A, CDK9, FHIP1A, WDR27, ZBTB43, ZFP14, HNRNPA3, WDR35, TNRC18, CELF6, MECP2, COPS7B, PSMB7, GPALPP1, ZNF518A, RIMKLB, ANAPC4, CRTC3, MARVELD1, TMEM134, CC2D2A,
ZNF785, RSRP1, TOMM22, PRORP, ZMYM3, MYH14, PRPF38A, POP7, PNN, LUC7L, IPPK, ACVR1B, HNRNPDL, SCAMP3, NXNL2, HP1BP3, HMGB1, RBM39, ZFTA, NUMBL, ANKRD10, HDX, MRPS16, LINC01089, CHD3,
GPRASP1, METTL3, SLC61A1, MIR4453HG, PAXBP1, ATF2, GPR157, ZKSCAN8, ZNF300, TMEM63B, IMP3, ZDHHC15, DDX28, MRM3, SUPT3H, KANK2, ZNF169, SELENOM, ESRRA, IMPA2, ZC4H2, TBCK, CCDC47, SEPTIN7P2, LYPLA1,
SH2B1, UNG, SRSF5, DHRS7B, COMMD6, ZNF606, RNF126, ZNF572, MRNIP, ZNF500, SRRM1, SEC24B-AS1, RBPMS, ZNF333, ADK, ZNF439, MANEA-DT, GRPEL1, UBE2I, ZNF630, PLXNA3, ZNF175, CCDC14, PCED1A, LCA5,
ALG13, ZNF251, PABPC5, SLC25A21-AS1, MRPL14, FAHD1, TMEM11, SNHG32, POLDIP2, AFG3L2, SSBP2, DHX32, TCEAL1, ZNF454, CTBP2, FAM228B, THBS3, TARDBP, TCEAL4, RBM12B, EMC3, EIF5A, ZC3H12B, LINC01359, COMMD9

Transcription factor: ZNF512 (zinc finger protein 512)
